Compound: BENIDIPINE
Species: Homo sapiens
Database: Probes & Drugs

Targets (23):
- CACNA1S (calcium voltage-gated channel subunit alpha1 S): blocker; drug target
- CHRM1 (cholinergic receptor muscarinic 1): biochemical pActivity 4.75
- OPRK1 (opioid receptor kappa 1): biochemical pActivity 5.82
- DRD3 (dopamine receptor D3): biochemical pActivity 4.8
- DRD2 (dopamine receptor D2): biochemical pActivity 4.52
- PDE3A (phosphodiesterase 3A): biochemical pActivity 5.38
- MLNR (motilin receptor): biochemical pActivity 5.46
- SLC6A3 (solute carrier family 6 member 3): biochemical pActivity 4.92
- AR (androgen receptor): biochemical pActivity 4.64
- GHSR (growth hormone secretagogue receptor): biochemical pActivity 4.58
- ADRA1A (adrenoceptor alpha 1A): biochemical pActivity 5.52; cellular pActivity 5.35
- SLC6A2 (solute carrier family 6 member 2): biochemical pActivity 4.89
- CNR1 (cannabinoid receptor 1): cellular pActivity 4.8
- ADORA3 (adenosine A3 receptor): biochemical pActivity 5.46
- ADRA2C (adrenoceptor alpha 2C): biochemical pActivity 4.57
- CACNA1D (calcium voltage-gated channel subunit alpha1 D): blocker; drug target
- CACNA1C (calcium voltage-gated channel subunit alpha1 C): antagonist; biochemical pActivity 5.31; cellular pActivity 5.31
- NR1I2 (nuclear receptor subfamily 1 group I member 2): biochemical pActivity 6.3
- SLC29A1 (solute carrier family 29 member 1 (Augustine blood group)): biochemical pActivity 5.09
- HRH1 (histamine receptor H1): biochemical pActivity 4.57
- PDE4D (phosphodiesterase 4D): biochemical pActivity 5.15
- KCNH2 (potassium voltage-gated channel subfamily H member 2): biochemical pActivity 5.7
- CACNA1F (calcium voltage-gated channel subunit alpha1 F): blocker; drug target
